# tRNA-specific adenosine-34 deaminase activity

Organism: Candida albicans SC5314
Source: Gene Ontology annotations
Aspect: molecular function
Evidence codes: IBA biological aspect of ancestor; IEA electronic annotation

Catalysis of the reaction: adenosine34 in tRNA + H2O + H+ = inosine34 in tRNA + NH4+.

Genes annotated directly (2):
- CAALFM_C108140WA (uncharacterized protein): contributes to, IEA
- CAALFM_C201510CA (tRNA(adenine34) deaminase): enables, IBA

Identifier: GO:0052717
Synonyms: tRNA(Ala)-A34 deaminase activity
Parent terms: is a tRNA-specific adenosine deaminase activity
